Synaptic term: integral component of postsynaptic membrane
Species: Homo sapiens
Database: SynGO expert annotations, shown on human orthologs
Identifier: GO:0099055
Parent terms: under postsynaptic membrane

Genes annotated directly (120):
- SLC8A2 (solute carrier family 8 member A2): (Intact tissue, Antibody, Electron Microscopy) PMID 16914199
- HTR2A (5-hydroxytryptamine receptor 2A): (Intact tissue, Antibody, Electron Microscopy) PMID 12535944
- DRD2 (dopamine receptor D2): (Intact tissue, Antibody, Electron Microscopy) PMID 18340460; (Intact tissue, Antibody, Electron Microscopy) PMID 27035941
- PCDH17 (protocadherin 17): (Intact tissue, Antibody, Electron Microscopy, Super resolution, Western blot) PMID 23684785
- KCNQ2 (potassium voltage-gated channel subfamily Q member 2): (Intact tissue, Antibody, Electron Microscopy) PMID 32197063
- SLC6A8 (solute carrier family 6 member 8): (Cultured neurons, Antibody, Wide-field fluorescence) PMID 20731764
- EPHB2 (EPH receptor B2): (Intact tissue, Antibody, Super resolution, Biochemical fractionation, IP + WB/MSMS) PMID 30185604; (Intact tissue, Antibody, Electron Microscopy, Western blot, Biochemical fractionation) PMID 18410519
- CLMP (CXADR like cell adhesion molecule): (Cultured neurons, Intact tissue, Genetic transformation, Biochemical fractionation, IP + WB/MSMS, Whole-cell patch clamp) PMID 33408624
- GPER1 (G protein-coupled estrogen receptor 1): (Intact tissue, Antibody, Electron Microscopy) PMID 26941383
- CSPG5 (chondroitin sulfate proteoglycan 5): (Intact tissue, Antibody, Electron Microscopy) PMID 10617623
- KCNC3 (potassium voltage-gated channel subfamily C member 3): (Intact tissue, Antibody, Electron Microscopy) PMID 20857303
- TRPC1 (transient receptor potential cation channel subfamily C member 1): (Intact tissue, Antibody, Electron Microscopy) PMID 14614461
- ADGRL2 (adhesion G protein-coupled receptor L2): (Intact tissue, Genetic transformation, Confocal) PMID 28972101
- GABRE (gamma-aminobutyric acid type A receptor subunit epsilon): (Intact tissue, Antibody, Electron Microscopy) PMID 19625540
- NCAM1 (neural cell adhesion molecule 1): (Intact tissue, Antibody, Electron Microscopy) PMID 2592994
- LPAR1 (lysophosphatidic acid receptor 1): (Intact tissue, Antibody, Confocal) PMID 25996636
- KCND2 (potassium voltage-gated channel subfamily D member 2): (Intact tissue, Antibody, Electron Microscopy) PMID 17122053; (Intact tissue, Antibody, Electron Microscopy) PMID 17582333
- ADRA1A (adrenoceptor alpha 1A): (Intact tissue, Antibody, Electron Microscopy) PMID 22588352
- ITGB1 (integrin subunit beta 1): (Intact tissue, Antibody, Confocal) PMID 22973009
- FXYD6 (FXYD domain containing ion transport regulator 6): (Intact tissue, Cultured neurons, Antibody, Electron Microscopy, Microscopy, Western blot, Mass-spectrometry, Biochemical fractionation) PMID 24413018
- NRP2 (neuropilin 2): (Intact tissue, Antibody, Confocal) PMID 25143608
- GRIA1 (glutamate ionotropic receptor AMPA type subunit 1): (Intact tissue, Antibody, Western blot, Biochemical fractionation) PMID 16903873
- DAGLA (diacylglycerol lipase alpha): (Intact tissue, Antibody, Electron Microscopy) PMID 23011134; (Intact tissue, Antibody, Electron Microscopy) PMID 24346263
- GABBR1 (gamma-aminobutyric acid type B receptor subunit 1): (Intact tissue, Antibody, Electron Microscopy) PMID 15749345; (Intact tissue, Antibody, Electron Microscopy) PMID 14657159
- TACR1 (tachykinin receptor 1): (Intact tissue, Antibody, Electron Microscopy) PMID 7508118
- KCNC4 (potassium voltage-gated channel subfamily C member 4): (Intact tissue, Antibody, Electron Microscopy) PMID 15207333; (Intact tissue, Antibody, Confocal) PMID 14614103
- CNR2 (cannabinoid receptor 2): (Intact tissue, Antibody, Electron Microscopy) PMID 18991892
- NRCAM (neuronal cell adhesion molecule): (Intact tissue, Antibody, Confocal) PMID 25143608
- GRIK2 (glutamate ionotropic receptor kainate type subunit 2): (Intact tissue, Genetic transformation, Antibody, Electron Microscopy, Confocal) PMID 27346345
- CACNA1H (calcium voltage-gated channel subunit alpha1 H): (Intact tissue, Antibody, Electron Microscopy) PMID 21358644
- DRD1 (dopamine receptor D1): (Intact tissue, Antibody, Electron Microscopy) PMID 18340460; (Intact tissue, Antibody, Electron Microscopy) PMID 27035941
- GABRR3 (gamma-aminobutyric acid type A receptor subunit rho3): (Intact tissue, Antibody, Electron Microscopy) PMID 29196217
- GRM3 (glutamate metabotropic receptor 3): (Intact tissue, Antibody, Electron Microscopy) PMID 11591452
- P2RX1 (purinergic receptor P2X 1): (Intact tissue, Antibody, Western blot, Biochemical fractionation) PMID 26801076
- LRRTM1 (leucine rich repeat transmembrane neuronal 1): (Intact tissue, Antibody, Confocal) PMID 29983322; (Cultured neurons, Over-expression, Wide-field fluorescence) PMID 19285470
- GRM2 (glutamate metabotropic receptor 2): (Cultured neurons, Antibody, Electron Microscopy) PMID 33082287
- CADM2 (cell adhesion molecule 2): (Cultured neurons, Non-neuronal tissue, Over-expression, Antibody, Confocal, Western blot, Biochemical fractionation, IP + WB/MSMS, Whole-cell patch clamp) PMID 18003830
- KCNN2 (potassium calcium-activated channel subfamily N member 2): (Intact tissue, Antibody, Electron Microscopy) PMID 25565979
- ADORA1 (adenosine A1 receptor): (Intact tissue, Antibody, Electron Microscopy) PMID 16952160
- SLC6A1 (solute carrier family 6 member 1): (Intact tissue, Antibody, Electron Microscopy) PMID 24368619
- CDH2 (cadherin 2): (Intact tissue, Antibody, Electron Microscopy, IP + WB/MSMS) PMID 8909549
- TRPV1 (transient receptor potential cation channel subfamily V member 1): (Intact tissue, Genetic transformation, Antibody, Electron Microscopy) PMID 25775089; (Intact tissue, Antibody, Electron Microscopy) PMID 15857679
- SLITRK2 (SLIT and NTRK like family member 2): (Intact tissue, Antibody, Western blot, Biochemical fractionation) PMID 23345436
- KCNA1 (potassium voltage-gated channel subfamily A member 1): (Intact tissue, Antibody, Confocal) PMID 14614103
- ADORA2A (adenosine A2a receptor): (Intact tissue, Antibody, Electron Microscopy) PMID 16952160
- SEZ6L (seizure related 6 homolog like): (Intact tissue, Antibody, Confocal) PMID 37591201
- NRP1 (neuropilin 1): (Cultured neurons, Antibody, Confocal) PMID 16540575
- SLC1A6 (solute carrier family 1 member 6): (Intact tissue, Antibody, Electron Microscopy) PMID 9570792
- GABRD (gamma-aminobutyric acid type A receptor subunit delta): (Intact tissue, Antibody, Electron Microscopy) PMID 16467523; (Intact tissue, Antibody, Electron Microscopy) PMID 22213233; (Intact tissue, Antibody, Electron Microscopy) PMID 14627650
- KCNA4 (potassium voltage-gated channel subfamily A member 4): (Intact tissue, Antibody, Electron Microscopy) PMID 14615029
- KCNQ5 (potassium voltage-gated channel subfamily Q member 5): (Intact tissue, Antibody, Electron Microscopy) PMID 32197063
- GRM1 (glutamate metabotropic receptor 1): (Intact tissue, Antibody, Electron Microscopy) PMID 8104433
- CACNG5 (calcium voltage-gated channel auxiliary subunit gamma 5): (Intact tissue, Cultured neurons, Over-expression, Antibody, Confocal, Western blot, Biochemical fractionation, IP + WB/MSMS) PMID 18817736
- PCDH10 (protocadherin 10): (Cultured neurons, Antibody, Confocal) PMID 23260144
- SUSD4 (sushi domain containing 4): (Cultured neurons, Over-expression, Confocal) PMID 33661101
- ADRA2C (adrenoceptor alpha 2C): (Intact tissue, Antibody, Electron Microscopy) PMID 9552127
- PCDH8 (protocadherin 8): (Cultured neurons, Antibody, Confocal) PMID 17988630
- CDH9 (cadherin 9): (Cultured neurons, Over-expression, Confocal) PMID 21867881
- FLRT2 (fibronectin leucine rich transmembrane protein 2): (Intact tissue, Antibody, Confocal) PMID 34744626; (Intact tissue, Antibody, Confocal) PMID 29983322
- PLXNB1 (plexin B1): (Cultured neurons, Antibody, Confocal) PMID 17950529
- GABRB3 (gamma-aminobutyric acid type A receptor subunit beta3): (Intact tissue, Antibody, Electron Microscopy) PMID 21073549
- EPHA4 (EPH receptor A4): (Intact tissue, Antibody, Electron Microscopy, Western blot, Biochemical fractionation) PMID 18410519
- CHRNA6 (cholinergic receptor nicotinic alpha 6 subunit): (Intact tissue, Antibody, Western blot, Biochemical fractionation) PMID 24607281
- ADGRL3 (adhesion G protein-coupled receptor L3): (Intact tissue, Cultured neurons, Genetic transformation, Antibody, Confocal) PMID 30792275
- SLC8A3 (solute carrier family 8 member A3): (Intact tissue, Antibody, Electron Microscopy) PMID 16914199
- PTCH1 (patched 1): (Intact tissue, Cultured neurons, Antibody, Electron Microscopy, Confocal) PMID 21618238
- ADRA2A (adrenoceptor alpha 2A): (Intact tissue, Antagonist / agonist, Antibody, Electron Microscopy) PMID 9596526
- GRIA3 (glutamate ionotropic receptor AMPA type subunit 3): (Intact tissue, Antibody, Western blot, Biochemical fractionation) PMID 16903873
- ITGB4 (integrin subunit beta 4): (Cultured neurons, Antibody, Confocal) PMID 27518800
- PRRT1 (proline rich transmembrane protein 1): (Intact tissue, Cultured neurons, Antibody, Confocal, Western blot, Biochemical fractionation) PMID 26660156
- GRIK4 (glutamate ionotropic receptor kainate type subunit 4): (Intact tissue, Antibody, Electron Microscopy) PMID 12954862
- HTR7 (5-hydroxytryptamine receptor 7): (Intact tissue, Antibody, Electron Microscopy) PMID 16082681
- ITGA3 (integrin subunit alpha 3): (Cultured neurons, Antibody, Confocal) PMID 27518800
- CLCN3 (Cl-/H+ antiporter 3): (Intact tissue, Cultured neurons, Antibody, Electron Microscopy, Confocal, Western blot, Biochemical fractionation, IP + WB/MSMS) PMID 17046694
- FLRT3 (fibronectin leucine rich transmembrane protein 3): (Intact tissue, Cultured neurons, Non-neuronal tissue, Over-expression, Antibody, Confocal, Western blot, Biochemical fractionation) PMID 22405201
- CHRM2 (cholinergic receptor muscarinic 2): (Intact tissue, Antibody, Electron Microscopy) PMID 8182478
- OPRK1 (opioid receptor kappa 1): (Intact tissue, Antibody, Electron Microscopy) PMID 11746715
- KCNQ3 (potassium voltage-gated channel subfamily Q member 3): (Intact tissue, Antibody, Electron Microscopy) PMID 32197063
- SLC1A7 (solute carrier family 1 member 7): (Intact tissue, Antibody, Electron Microscopy) PMID 23049999
- SDC2 (syndecan 2): (Intact tissue, Antibody, Electron Microscopy) PMID 9660869
- HTR3A (5-hydroxytryptamine receptor 3A): (Intact tissue, Antibody, Electron Microscopy) PMID 11876772
- SLC6A11 (solute carrier family 6 member 11): (Intact tissue, Antibody, Electron Microscopy) PMID 24368619
- NTRK3 (neurotrophic receptor tyrosine kinase 3): (Intact tissue, Cultured neurons, Over-expression, Antibody, Confocal) PMID 21262467
- STX4 (syntaxin 4): (Intact tissue, Antibody, Electron Microscopy) PMID 20434989
- OPRM1 (opioid receptor mu 1): (Intact tissue, Antibody, Electron Microscopy) PMID 11312309
- GABBR2 (gamma-aminobutyric acid type B receptor subunit 2): (Intact tissue, Antibody, Electron Microscopy, Microscopy) PMID 14657159
- CADM1 (cell adhesion molecule 1): (Intact tissue, Cultured neurons, Antibody, Electron Microscopy, Super resolution) PMID 26687224
- KCNJ4 (potassium inwardly rectifying channel subfamily J member 4): (Intact tissue, Antibody, Electron Microscopy, IP + WB/MSMS) PMID 11997254
- SLC6A6 (solute carrier family 6 member 6): (Cultured neurons, Genetic transformation, Antibody, Microscopy, Whole-cell patch clamp) PMID 17962336
- KCNA2 (potassium voltage-gated channel subfamily A member 2): (Intact tissue, Antibody, Confocal) PMID 14614103
- KCNJ2 (potassium inwardly rectifying channel subfamily J member 2): (Intact tissue, Antibody, Electron Microscopy) PMID 18076085
- SLC1A1 (solute carrier family 1 member 1): (Intact tissue, Antibody, Electron Microscopy) PMID 11578819
- GRID1 (glutamate ionotropic receptor delta type subunit 1): (Intact tissue, Antibody, Electron Microscopy) PMID 31704028
- SLC6A9 (solute carrier family 6 member 9): (Intact tissue, Antibody, Electron Microscopy) PMID 15749988
- CHRM1 (cholinergic receptor muscarinic 1): (Intact tissue, Antibody, Electron Microscopy) PMID 20335477; (Intact tissue, Antibody, Electron Microscopy) PMID 32197063
- GABRA5 (gamma-aminobutyric acid type A receptor subunit alpha5): (Intact tissue, Antibody, Electron Microscopy) PMID 16998906
- ITGA5 (integrin subunit alpha 5): (Cultured neurons, Antibody, Confocal) PMID 27518800
- ABHD6 (abhydrolase domain containing 6, acylglycerol lipase): (Intact tissue, Antibody, Electron Microscopy, Confocal) PMID 20657592
- SLC8A1 (solute carrier family 8 member A1): (Intact tissue, Antibody, Electron Microscopy) PMID 16914199
- ADRB2 (adrenoceptor beta 2): (Intact tissue, Antibody, Confocal, IP + WB/MSMS) PMID 11441182
- HCN1 (hyperpolarization activated cyclic nucleotide gated potassium channel 1): (Intact tissue, Antibody, Electron Microscopy) PMID 21358644
- KCNA3 (potassium voltage-gated channel subfamily A member 3): (Intact tissue, Antibody, Confocal) PMID 14614103
- SLITRK1 (SLIT and NTRK like family member 1): (Intact tissue, Antibody, Confocal) PMID 29983322
- SEMA4D (semaphorin 4D): (Intact tissue, Antibody, Biochemical fractionation, Western blot) PMID 24036351
- CACNA1C (calcium voltage-gated channel subunit alpha1 C): (Intact tissue, Antibody, Electron Microscopy) PMID 18067152
- ADGRB1 (adhesion G protein-coupled receptor B1): (Cultured neurons, Over-expression, Antibody, Confocal, Western blot, Biochemical fractionation) PMID 23595754
- CHRNA7 (cholinergic receptor nicotinic alpha 7 subunit): (Intact tissue, Antibody, Western blot, Biochemical fractionation) PMID 24607281; (Intact tissue, Cultured neurons, Antibody, Western blot, Biochemical fractionation) PMID 24607281
- CANX (calnexin): (Intact tissue, Antibody, Western blot, IP + WB/MSMS, Protein-protein interaction) PMID 23851254
- SLC6A4 (solute carrier family 6 member 4): (Intact tissue, Antibody, Electron Microscopy) PMID 10460242
- CACNA1D (calcium voltage-gated channel subunit alpha1 D): (Cultured neurons, Antibody, Electron Microscopy) PMID 19665524
- GRIK5 (glutamate ionotropic receptor kainate type subunit 5): (Intact tissue, Antibody, Western blot, Biochemical fractionation) PMID 16903873
- CACNA1A (calcium voltage-gated channel subunit alpha1 A): (Intact tissue, Antibody, Electron Microscopy) PMID 15090043
- SLC6A3 (solute carrier family 6 member 3): (Intact tissue, Antibody, Electron Microscopy) PMID 8551328
- GRIA2 (glutamate ionotropic receptor AMPA type subunit 2): (Intact tissue, Antibody, Western blot, Biochemical fractionation) PMID 16903873
- CACNA1E (calcium voltage-gated channel subunit alpha1 E): (Intact tissue, Antibody, Electron Microscopy) PMID 23015445
- KCNC1 (potassium voltage-gated channel subfamily C member 1): (Intact tissue, Antibody, Confocal) PMID 14614103
- SLITRK3 (SLIT and NTRK like family member 3): (Cultured neurons, Over-expression, Confocal) PMID 22286174
- ATP2B2 (ATPase plasma membrane Ca2+ transporting 2): (Intact tissue, Antibody, Electron Microscopy) PMID 17183553
- DRD4 (dopamine receptor D4): (Intact tissue, Antibody, Electron Microscopy) PMID 14519509
- GRM5 (glutamate metabotropic receptor 5): (Intact tissue, Antibody, Electron Microscopy) PMID 8758956
